Organism: Homo sapiens
Source: DSigDB
Evidence: PubChem bioassay activity

Targets (12):
- ALDH1A1 (aldehyde dehydrogenase 1 family member A1): Potency 28.1838 uM
- ALOX15 (arachidonate 15-lipoxygenase): Potency 7.9433 uM
- CYP3A4 (cytochrome P450 family 3 subfamily A member 4): Potency 10.0 uM
- EHMT2 (euchromatic histone lysine methyltransferase 2): Potency 8.9125 uM
- IDH1 (isocitrate dehydrogenase (NADP(+)) 1)
- MAPT (microtubule associated protein tau): Potency 12.5893 uM; Potency 22.3872 uM
- MPHOSPH8 (M-phase phosphoprotein 8): Potency 39.8107 uM
- POLH (DNA polymerase eta): Potency 2.2387 uM
- POLI (DNA polymerase iota): Potency 9.4662 uM
- POLK (DNA polymerase kappa): Potency 1.9953 uM; Potency 3.1623 uM
- TDP1 (tyrosyl-DNA phosphodiesterase 1): Potency 9.4411 uM; Potency 14.9631 uM; Potency 18.3564 uM
- VDR (vitamin D receptor): Potency 22.3872 uM

Compound: Tyrphostin 25
